Organism: Canis lupus familiaris
Source: Gene Ontology annotations
Aspect: biological process
Evidence codes: IBA biological aspect of ancestor; IEA electronic annotation

Genes annotated directly (1):
- CRTAM (cytotoxic and regulatory T cell molecule): involved in, IBA; IEA

GO term: detection of tumor cell
The series of events in which a stimulus from a tumor cell is received and converted into a molecular signal.
Identifier: GO:0002355
Parent terms: is a response to tumor cell; is a detection of biotic stimulus
